GO term: socially cooperative development
Species: Dictyostelium discoideum
Database: Gene Ontology annotations
Description: The process whose specific outcome is the progression of a non-reproductive fruiting body over time, from its formation to the mature structure. A non-reproductive fruiting body is a colonial multicellular structure consisting of co-operating unicellular organisms, some of which are spores. An example of such a process is found in Dictyostelium discoideum and Myxococcus xanthus colonies.
Identifier: GO:0099120
Synonyms: colonial development; socially co-operative development
Parent terms: is a anatomical structure development; is a biological process involved in intraspecies interaction between organisms
Child terms with annotated genes: sorocarp development (614); sorocarp stalk development (41); aggregation involved in sorocarp development (185); slug development involved in sorocarp development (28); culmination involved in sorocarp development (144); sorocarp sorus development (34); chimeric colonial development (28)
Aspect: biological process
Further genes annotated only to more specific terms: 607
Evidence codes: IBA biological aspect of ancestor; IDA direct assay; IEP expression pattern; IMP mutant phenotype

Genes annotated directly (5):
- ecmA (extracellular matrix protein ST430): involved in, IDA (has input nutrient; part of chimeric sorocarp development) PMID:38561423; IBA
- pspA (cell surface glycoprotein PsA precursor): involved in, IDA (has input nutrient; part of chimeric sorocarp development) PMID:38561423
- srsA (starvation responsive small protein): involved in, IEP PMID:18673382
- tgrB1 (IPT/TIG domain-containing protein): involved in, IMP PMID:23910661
- tgrC1 (IPT/TIG domain-containing protein): involved in, IMP PMID:23910661

Genes annotated directly: involved in, IBA (14):
- DDB_G0273123 (hypothetical protein)
- DDB_G0271274 (hypothetical protein)
- DDB_G0280339 (hypothetical protein)
- DDB_G0270328 (hypothetical protein)
- DDB_G0287611 (hypothetical protein)
- pdiA (cAMP phosphodiesterase inhibitor)
- DDB_G0269078 (hypothetical protein)
- DDB_G0279219 (hypothetical protein)
- DDB_G0287641 (hypothetical protein)
- DDB_G0270368 (hypothetical protein)
- ecmB (extracellular matrix protein ST310)
- DDB_G0282833 (hypothetical protein)
- DDB_G0273867 (hypothetical protein)
- DDB_G0271722 (hypothetical protein)
